POLR1A
Homo sapiens, miEAA, miRTarBase mature

microRNAs (32):
- hsa-let-7b-5p
- hsa-miR-1236-3p
- hsa-miR-1827
- hsa-miR-203b-3p
- hsa-miR-218-5p
- hsa-miR-2467-3p
- hsa-miR-3158-5p
- hsa-miR-3670
- hsa-miR-3678-3p
- hsa-miR-3679-3p
- hsa-miR-3929
- hsa-miR-4478
- hsa-miR-4663
- hsa-miR-4668-3p
- hsa-miR-4680-5p
- hsa-miR-4698
- hsa-miR-4716-5p
- hsa-miR-4722-5p
- hsa-miR-4753-5p
- hsa-miR-4768-3p
- hsa-miR-485-5p
- hsa-miR-500a-5p
- hsa-miR-501-5p
- hsa-miR-5581-3p
- hsa-miR-587
- hsa-miR-615-3p
- hsa-miR-6808-5p
- hsa-miR-6884-5p
- hsa-miR-6893-5p
- hsa-miR-7158-3p
- hsa-miR-8063
- hsa-miR-940
